# autosomal dominant intellectual developmental disorder 61

Organism: Mus musculus
Source: Alliance of Genome Resources disease annotations
Evidence codes: IEA electronic annotation

An autosomal dominant intellectual developmental disorder characterized by global developmental delay apparent in infancy with mildly impaired intellectual development, expressive speech delay, and behavioral abnormalities, including autism spectrum disorder and attention deficit-hyperactivity disorder (ADHD) that has material basis in heterozygous mutation in the MED13 gene on chromosome 17q23.

Associated genes (1):
- Med13 (mediator complex subunit 13): implicated via orthology, IEA based on MED13 (Hsa)

Identifier: DOID:0061034
Synonyms: autosomal dominant mental retardation 61; intellectual developmental disorder 61; MRD61
Parent terms: is a autosomal dominant intellectual developmental disorder
